CRNDE (Homo sapiens): relations recorded in curated interaction databases

CRNDE interacts with BIRC2 (BioGRID) [PMID 27637083]; DMBT1 (BioGRID) [PMID 27637083]; SRSF6 (BioGRID) [PMID 33397371].